Organism: Saccharomyces cerevisiae S288C
Source: Gene Ontology annotations
Aspect: molecular function
Evidence codes: IBA biological aspect of ancestor; IDA direct assay; IEA electronic annotation; IMP mutant phenotype; ISM sequence model; ISS sequence or structural similarity; NAS non-traceable author statement

Genes annotated directly (15):
- RKM5: enables, IDA PMID:21460220; IEA; ISM PMID:19351663
- CRG1: enables, IDA PMID:22028670; IEA
- YNL092W: enables, IDA PMID:24651469; IEA
- BMT5 (25S rRNA (uracil2634-N3)-methyltransferase): enables, IDA PMID:21858014
- MTQ1: enables, IDA PMID:16321977; IMP PMID:16321977
- EFM2: enables, IDA PMID:21858014; IEA
- TRM12 (tRNA(Phe) (4-demethylwyosine(37)-C(7)) aminocarboxypropyltransferase): enables, IDA PMID:16005430; IEA
- NNT1: enables, IDA PMID:21858014; IEA
- MTQ2: enables, IDA PMID:16321977; IMP PMID:16321977; IMP (part of ribosomal large subunit biogenesis; occurs in large ribosomal subunit) PMID:33166396; IBA
- OMS1: enables, ISS PMID:9873020
- BMT6 (25S rRNA (uracil2843-N3)-methyltransferase): enables, ISM PMID:19351663
- SET5: enables, IDA PMID:22343720
- YMR209C (uncharacterized protein): enables, IEA; ISM PMID:19351663
- EFM6 (putative protein-lysine N-methyltransferase): enables, IEA; ISS PMID:12872006
- BMT2 (25S rRNA (adenine2142-N1)-methyltransferase): enables, ISM PMID:19351663

Genes annotated directly: enables, IEA (9):
- ABP140 (tRNA(Thr) (cytosine(32)-N(3))-methyltransferase)
- BUD23 (18S rRNA (guanine1575-N7)-methyltransferase)
- EFM3 (protein-lysine N-methyltransferase)
- ERG6 (sterol 24-C-methyltransferase)
- HPM1 (protein-histidine N-methyltransferase)
- NOP2 (rRNA (cytosine-C5-)-methyltransferase NOP2)
- OPI3 (bifunctional phosphatidyl-N-methylethanolamine N-methyltransferase/phosphatidyl-N-dimethylethanolamine N-methyltransferase)
- TRM2 (tRNA (uracil(54)-C(5))-methyltransferase)
- TRM9 (tRNA (carboxymethyluridine(34)-5-O)-methyltransferase)

Shown not to apply (1):
- YMR027W: enables, ISS

Complexes and other annotated entities (2):
- BUD23-TRM112 methyltransferase complex: enables, NAS PMID:22493060
- MTQ2-TRM112 eRF1 methyltransferase complex: enables, IDA PMID:17008308

Further genes annotated to more specific terms (58):
SAM4, NCL1, BRE2, EFM4, TRM11, TRM112, SWD2, TRM8, SET1, RKM2, ABD1, GCD14, EMG1, IME4, SPP1, RKM4, TRM5, YMR265C, SET6, NOP1, TRM13, GCD10, TRM1, RCM1, EFM1,
EFM5, COQ3, DOT1, DIM1, SFM1, SPB1, HSL7, RMT2, SWD1, RKM1, PPM1, YKL162C, SWD3, CHO2, MRM2, SHG1, MET1, TRM3, CTM1, SET2, TRM10, MRM1, HMT1, RKM3, MHT1,
TMT1, TRM7, SDC1, DPH5, RRP8, STE14, TGS1, TAE1

GO term: S-adenosylmethionine-dependent methyltransferase activity
Catalysis of the transfer of a methyl group from S-adenosyl-L-methionine to a substrate.
Identifier: GO:0008757
Synonyms: S-adenosyl methionine-dependent methyltransferase activity; SAM-dependent methyltransferase activity
Parent terms: is a methyltransferase activity
Child terms with annotated genes: phosphatidyl-N-methylethanolamine N-methyltransferase activity (1); sterol 24-C-methyltransferase activity (1); diphthine synthase activity (1); phosphatidylethanolamine N-methyltransferase activity (2); protein C-terminal S-isoprenylcysteine carboxyl O-methyltransferase activity (1); uroporphyrin-III C-methyltransferase activity (1); mRNA methyltransferase activity (2); rRNA methyltransferase activity (16); S-adenosylmethionine-homocysteine S-methyltransferase activity (2); polyprenyldihydroxybenzoate methyltransferase activity (1); arginine N-methyltransferase activity (5); lysine N-methyltransferase activity (25); tRNA (guanine) methyltransferase activity (8); tRNA (adenine) methyltransferase activity (3); tRNA (cytidine) methyltransferase activity (4); protein-L-histidine N-tele-methyltransferase activity (1); protein C-terminal leucine carboxyl O-methyltransferase activity (1); tRNA (uracil(54)-C5)-methyltransferase activity, S-adenosyl methionine-dependent (1); carnosine N-methyltransferase activity (2); protein-glutamine N-methyltransferase activity (4); trans-aconitate 3-methyltransferase activity (1); 3-demethylubiquinol 3-O-methyltransferase activity (1); RNA cap trimethylguanosine synthase activity (1); N-terminal protein N-methyltransferase activity (2); 3-demethylubiquinone 3-O-methyltransferase activity (1); diphthine methyl ester synthase activity (1)
